NSC-234945
Homo sapiens, DGIdb

Targets (11):
- ALPL (alkaline phosphatase, biomineralization associated): DTC
- ATAD5 (ATPase family AAA domain containing 5): DTC
- BAZ2B (bromodomain adjacent to zinc finger domain 2B): DTC
- CBFB (core-binding factor subunit beta): DTC
- KDM4A (lysine demethylase 4A): DTC
- L3MBTL1 (L3MBTL histone methyl-lysine binding protein 1): DTC
- NPC1 (NPC intracellular cholesterol transporter 1): DTC
- RAB9A (RAB9A, member RAS oncogene family): DTC
- RUNX1 (RUNX family transcription factor 1): DTC
- SMN1 (survival of motor neuron 1, telomeric): DTC
- SMN2 (survival of motor neuron 2, centromeric): DTC
